Relations of Homo sapiens EHF in curated interaction databases, through Pathway Commons

EHF interacts with APP (BioGRID) [PMID 21244100]; ARG1 (IntAct/BioGRID) [PMID 28514442]; CST6 (IntAct/BioGRID) [PMID 26186194, 28514442]; ELF3 (IntAct/BioGRID) [PMID 17353931]; FRZB (IntAct/BioGRID) [PMID 21900206]; HNRNPL (BioGRID) [PMID 28611215]; KPRP (IntAct/BioGRID) [PMID 26186194, 28514442, 33961781]; ONECUT1 (BIND) [PMID 14988562]; USP7 (BioGRID) [PMID 33961781]; XRCC5 (BioGRID) [PMID 15075319]; XRCC6 (BioGRID) [PMID 15075319].